Term: hyperekplexia
Species: Homo sapiens
Database: DISEASES (Jensen lab), knowledge channel; confidence from 1 to 5
Description: A nervous system disease characterized by an exaggerated startle response to sudden, unexpected auditory or tactile stimuli and hypertonia.
Identifier: DOID:0060695
Synonyms: congenital stiff man syndrome; exagerrated startle reflex; exaggerated startle reaction; hyperekplexias; Kok disease; startle disease
Parent terms: is a central nervous system disease; is a Muscle Rigidity

Genes annotated directly (3):
- SLC6A5 (solute carrier family 6 member 5): confidence 5, MedlinePlus
- GLRA1 (glycine receptor alpha 1): confidence 5, MedlinePlus
- GLRB (glycine receptor beta): confidence 5, MedlinePlus
